Organism: Danio rerio
Source: Alliance of Genome Resources disease annotations
Evidence codes: IEA electronic annotation

Associated genes (2):
- thraa (thyroid hormone receptor alpha a): implicated via orthology, IEA based on THRA (Hsa)
- thrab (thyroid hormone receptor alpha b): implicated via orthology, IEA based on THRA (Hsa)

Disease: congenital nongoitrous hypothyroidism 6
A congenital hypothyroidism that has material basis in heterozygous mutation in the THRA gene on chromosome 17q21.1.
Identifier: DOID:0070128
Synonyms: CHNG6; THRA-related condition
Parent terms: is a autosomal dominant disease; is a Congenital Nongoitrous Hypothyroidism
